Organism: Mus musculus
Source: Alliance of Genome Resources disease annotations
Evidence codes: IEA electronic annotation; TAS traceable author statement

Associated genes (1):
- Polr3a (polymerase (RNA) III (DNA directed) polypeptide A): implicated, TAS (Polr3a<tm1Iwil>) PMID:34583988; TAS (Polr3a<tm1Iwil>) PMID:39499645 | implicated via orthology, IEA based on POLR3A (Hsa), RPO31 (Sce)

Shown not to apply (1):
- Polr3a : not implicated, TAS PMID:28407788; TAS (Polr3a<tm1.1Bebr>) PMID:28407788

Disease: hypomyelinating leukodystrophy 7
A hypomyelinating leukodystrophy characterized by autosomal recessive inheritance of hildhood onset of progressive motor decline manifest as spasticity, ataxia, tremor, and cerebellar signs, as well as mild cognitive regression that has material basis in homozygous or compound heterozygous mutation in the POLR3A gene on chromosome 10q22.
Identifier: DOID:0060794
Synonyms: 4H leukodystrophy 1; 4H syndrome; ADDH; ataxia, delayed dentition, and hypomyelination; ataxia-delayed dentition-hypomyelination syndrome; odontoleukodystrophy; dentoleukoencephalopathy
Parent terms: is a autosomal recessive disease; is a hypomyelinating leukodystrophy; is a anodontia; is a hypogonadism; is a Ataxia
